blood coagulation disease
Drosophila melanogaster, Alliance of Genome Resources disease annotations

A hematopoietic system disease that is characterized by abnormal blood clotting or bleeding.

Identifier: DOID:1247
Synonyms: abnormality of coagulation; blood coagulation disorder; blood coagulation disorders; postpartum coagulation defect; postpartum coagulation defect with delivery
Parent terms: is a hematopoietic system disease
Child terms with annotated genes: hemophilia (7); disseminated intravascular coagulation (19); hemorrhagic disease (222); thrombophilia (27); purpura (25); Inherited Blood Coagulation Disease (64); Coagulation Protein Disorders (13)
Evidence codes: IEA electronic annotation

Associated genes (2):
- GC (gamma-glutamyl carboxylase): implicated via orthology, IEA based on GGCX (Hsa)
- hop (hopscotch): implicated via orthology, IEA based on JAK2 (Hsa)

Further genes annotated to more specific terms (226):
Spn42Dd, Spn27A, robo3, Ance-4, betaTub85D, Cht10, Vrp1, CG8563, CG6938, CG9593, GstT4, HPS1, Unc-76, CG10226, CG14562, CG8560, Ptp10D, Spn28Db, tsu, Myb, Ance-5, salr, Hex-C, CG7497, Spn38F,
Jheh1, CG8642, CatB, Mdr65, cher, GckIII, Vkor, CG9095, gb, betaTub60D, Idgf1, Src42A, beta3GalTII, zip, CycD, rb, Nos, Act42A, alphaTub67C, Spn31A, Hex-t2, Act5C, Ets65A, CG8539, CG2915,
Zir, Lnk, Acer, ry, Spn28Da, Jheh2, CG43367, CG13744, GstT2, Pldn, Ts, knk, Gpxl, Blos1, Ance-3, Cbl, stl, Ku80, CG31832, Spn47C, CG18417, CG17633, gwl, CG17271, HPS4,
Cyt-c-p, g, Idgf2, spo, CG42264, beta4GalT7, Cht7, CG14882, Rap1, Blos3, Arpc1, FoxP, Pten, Ets21C, Cyp303a1, Mdr50, Plod, Spn85F, if, Idgf4, Orai, alphaTub84D, RabGGTa, GstT1, Ptp4E,
CG12069, Tm1, CG3294, Mdr49, Idgf5, CG32379, cact, Spn43Aa, Blos4, robo2, nec, Cat, Spn28B, Pc, CG10621, Ccz1, Gale, Act87E, CG3108, tj, WASp, CG10681, Ho, CG7560, sens-2,
Ercc1, salm, Spn77Ba, scb, Act79B, CG13748, alphaTub84B, ItgaPS4, Tg, Tm2, Sod2, Ccn, spok, Snapin, Jheh3, oxt, Snmp1, Xpd, mys, Med, Hasp, Pvr, Cyp18a1, Rab32, Act57B,
nonA, Zip99C, alphaTub85E, p53, Idgf3, Nup358, mei-P26, SPARC, Snmp2, robo1, CG8891, ATP7, CG34355, Blos2, CG8562, CG4017, GATAd, aop, su(r), Spn55B, Cyt-c-d, sax, Dysb, Spn28F, Bhmt,
betaTub97EF, Spn53F, nonA-l, betaTub56D, mv, Myc, Eph, Rrp4, spn-B, Rab27, Muted, Stim, Cyp304a1, srp, ldbr, Ance-2, MRP, N, Fkbp14, CG4408, CG6788, Myd88, Stt3B, Idgf6, CG3556,
Ras85D, Lerp, CG43366, p, Cht9, Dis3, Pka-C1, car, GstT3, Act88F, Spn88Eb, ergic53, DNAlig4, Spn88Ea, Ccm3, Cdc42, Calr, Ranbp21, Cyp305a1, Pka-C2, Spn28Dc, Ance, gek, SWIP, Actn,
Hex-A
